# Phthisis bulbi

Organism: Homo sapiens
Source: DisGeNET, all sources
Class: Disease or Syndrome

Score 0.1 to 0.3 (11):
- LRP5 (LDL receptor related protein 5)
- MARK3 (microtubule affinity regulating kinase 3)
- KMT2A (lysine methyltransferase 2A)
- RAD21 (RAD21 cohesin complex component)
- SMC1A (structural maintenance of chromosomes 1A)
- SMC3 (structural maintenance of chromosomes 3)
- NIPBL (NIPBL cohesin loading factor)
- SETD5 (SET domain containing 5)
- HDAC8 (histone deacetylase 8)
- COL18A1 (collagen type XVIII alpha 1 chain)
- ATOH7 (atonal bHLH transcription factor 7)

UMLS: C0271007
